Organism: Drosophila melanogaster
Source: FlyEnrichr library GO Biological Process 2018
Set type: genes annotated to a Gene Ontology biological process

Genes (42):
- alpha4GT1 (alpha1,4-galactosyltransferase 1)
- alpha4GT2 (alpha1,4-galactosyltransferase 2)
- beta4GalNAcTA (beta1,4-N-acetylgalactosaminyltransferase A)
- beta4GalNAcTB (beta1,4-N-acetylgalactosaminyltransferase B)
- brn (brainiac)
- C1GalTA (Core 1 Galactosyltransferase A)
- CG13978 (uncharacterized protein)
- CG15880 (uncharacterized protein)
- CG2604 (uncharacterized protein)
- CG4907 (uncharacterized protein)
- CG5167 (uncharacterized protein)
- CG5342 (uncharacterized protein)
- CG6790 (uncharacterized protein)
- CG7990 (uncharacterized protein)
- Dpm1 (Dolichyl-phosphate mannosyltransferase subunit 1)
- Dpm2 (Dolichyl-phosphate mannosyltransferase subunit 2)
- Dpm3 (Dolichyl-phosphate mannosyltransferase subunit 3)
- egh (egghead)
- GAA1 (Glycosylphosphatidylinositol anchor attachment 1)
- GlcAT-P (Glucuronyltransferase P)
- GlcAT-S (Glucuronyltransferase S)
- Mppe (Metallophosphoesterase)
- ND-ACP (NADH dehydrogenase (ubiquinone) acyl carrier protein)
- PGAP2 (Post-GPI attachment to proteins 2)
- PGAP3 (Post-GPI attachment to proteins 3)
- PGAP5 (Post-GPI attachment to proteins 5)
- PIG-A (Phosphatidylinositol glycan anchor biosynthesis class A)
- PIG-B (Phosphatidylinositol glycan anchor biosynthesis class B)
- PIG-C (Phosphatidylinositol glycan anchor biosynthesis class C)
- PIG-G (Phosphatidylinositol glycan anchor biosynthesis class G)
- PIG-H (Phosphatidylinositol glycan anchor biosynthesis class H)
- PIG-L (Phosphatidylinositol glycan anchor biosynthesis class L)
- PIG-N (Phosphatidylinositol glycan anchor biosynthesis class N)
- PIG-O (Phosphatidylinositol glycan anchor biosynthesis class O)
- PIG-P (Phosphatidylinositol glycan anchor biosynthesis class P)
- PIG-Q (Phosphatidylinositol glycan anchor biosynthesis class Q)
- PIG-S (Phosphatidylinositol glycan anchor biosynthesis class S)
- PIG-U (Phosphatidylinositol glycan anchor biosynthesis class U)
- PIG-V (Phosphatidylinositol glycan anchor biosynthesis class V)
- PIG-Wa (Phosphatidylinositol glycan anchor biosynthesis class W a)
- PIG-Wb (Phosphatidylinositol glycan anchor biosynthesis class W b)
- PIG-Z (Phosphatidylinositol glycan anchor biosynthesis class Z)

Gene set: glycolipid biosynthetic process (GO:0009247)
